chr4 124731694 124743889
Mus musculus, miEAA, miRBase Cluster precursor

microRNAs (2):
mmu-mir-697 mmu-mir-698
